Organism: Gallus gallus
Source: Gene Ontology annotations
Aspect: biological process
Evidence codes: IEA electronic annotation

Genes annotated directly (1):
- GLRA1 (glycine receptor alpha 1): involved in, IEA

Further genes annotated to more specific terms (53):
- SLIT2 (slit guidance ligand 2)
- SPINK5 (serine peptidase inhibitor, Kazal type 5)
- SLC5A5 (solute carrier family 5 member 5)
- BRCA1 (BRCA1 DNA repair associated)
- OSBPL7 (oxysterol binding protein like 7)
- RAD51 (RAD51 recombinase)
- ADCY7 (adenylate cyclase 7)
- ADCY5 (adenylate cyclase 5)
- NR3C1 (nuclear receptor subfamily 3 group C member 1)
- JUP (junction plakoglobin)
- PTGER2 (prostaglandin E receptor 2)
- SMO (smoothened, frizzled class receptor)
- SLIT3 (slit guidance ligand 3)
- EXFABP (extracellular fatty acid-binding protein)
- CTNNA1 (catenin alpha 1)
- WNK4 (WNK lysine deficient protein kinase 4)
- BLM (Bloom syndrome RecQ like helicase)
- NFE2L1 (nuclear factor, erythroid 2 like 1)
- TAS2R7 (taste receptor, type 2, member 7)
- PTCH1 (patched 1)
- GRIN1 (glutamate ionotropic receptor NMDA type subunit 1)
- CRHBP (corticotropin releasing hormone binding protein)
- SFRP1 (secreted frizzled related protein 1)
- LOC107055388 (mitogen-activated protein kinase kinase kinase kinase 1-like)
- BPIFB2 (BPI fold containing family B member 2)
- ABCA2 (ATP binding cassette subfamily A member 2)
- GPLD1 (glycosylphosphatidylinositol specific phospholipase D1)
- AHR1A (aryl hydrocarbon receptor 1 alpha)
- GNAI1 (G protein subunit alpha i1)
- KLF9 (Kruppel like factor 9)
- GRIN2A (glutamate ionotropic receptor NMDA type subunit 2A)
- CFTR (cystic fibrosis transmembrane conductance regulator)
- TAS2R40 (taste 2 receptor member 40)
- AKAP8 (A-kinase anchor protein 8-like)
- LRP6 (LDL receptor related protein 6)
- LARP1 (La ribonucleoprotein domain family member 1)
- TGFBR2 (transforming growth factor beta receptor 2)
- ADCY3 (adenylate cyclase 3)
- CTNNB1 (catenin beta 1)
- DBH (dopamine beta-hydroxylase)
- STK39 (serine/threonine kinase 39)
- GOT2 (glutamic-oxaloacetic transaminase 2)
- OVALX (ovalbumin-related protein X (SERPINB14C))
- PMVK (phosphomevalonate kinase)
- GRIN3A (glutamate ionotropic receptor NMDA type subunit 3A)
- LOC107051813 (prostaglandin D2 receptor-like)
- GPR155 (G protein-coupled receptor 155)
- ADCY6 (adenylate cyclase 6)
- SLC12A3 (solute carrier family 12 member 3)
- CDH1 (cadherin 1)
- GRIN2B (glutamate ionotropic receptor NMDA type subunit 2B)
- OVAL (ovalbumin (SERPINB14))
- TH (tyrosine hydroxylase)

GO term: response to alcohol
Any process that results in a change in state or activity of a cell or an organism (in terms of movement, secretion, enzyme production, gene expression, etc.) as a result of an alcohol stimulus.
Identifier: GO:0097305
Parent terms: is a response to oxygen-containing compound
Child terms with annotated genes: response to prostaglandin E (5); response to ethanol (10); response to cycloheximide (1); response to corticosterone (6); response to cortisol (3); response to cholesterol (10); response to indole-3-methanol (5); response to prostaglandin D (1); cellular response to alcohol (33); response to rapamycin (1); response to camptothecin (2); response to aldosterone (4); response to forskolin (7); response to diphenidol (2); response to phorbol 13-acetate 12-myristate (1)
